# LEFLUNOMIDE

Organism: Homo sapiens
Source: DGIdb

Targets (12):
- MMP1 (matrix metallopeptidase 1): NCI
- ESR1 (estrogen receptor 1): PharmGKB
- HTT (huntingtin): DTC
- SMN2 (survival of motor neuron 2, centromeric): DTC
- SMN1 (survival of motor neuron 1, telomeric): DTC
- CYP3A4 (cytochrome P450 family 3 subfamily A member 4): DTC
- CYP1A2 (cytochrome P450 family 1 subfamily A member 2): DTC
- RAB9A (RAB9A, member RAS oncogene family): DTC
- DHODH (dihydroorotate dehydrogenase (quinone)): inhibitor; ChEMBL, DTC, GuideToPharmacology, TEND, TdgClinicalTrial
- ATAD5 (ATPase family AAA domain containing 5): DTC
- CXCL8 (C-X-C motif chemokine ligand 8): NCI
- NFE2L2 (NFE2 like bZIP transcription factor 2): DTC
